protein localization to chromosome (GO:0034502)
Caenorhabditis elegans, WormEnrichr library GO Biological Process GeneRIF Predicted zscore

Set type: genes predicted for the term from their co-expression with genes already linked to it

Genes (200):
act-2, ani-1, apc-1, apr-1, ari-1.4, aspm-1, athp-1, athp-2, attf-2, B0205.9, bath-42, bltp-2, bmk-1, brf-1, bub-3, C08F8.3, C49F5.6, C50B6.3, C50F2.2, capg-1, capg-2, ccep-97, cdc-5L, cdk-1, cdl-1,
ced-9, cfim-2, cfp-1, citk-1, citk-2, cku-70, ctf-4, cyb-1, cyk-4, D2030.8, ddx-17, dna-2, dnsn-1, dpl-1, drsh-1, dsb-2, dscc-1, dsh-2, dut-1, efl-1, emb-5, ergo-1, eri-1, F10E9.3, F12F6.1,
F14D7.2, F40F8.11, F46B6.5, F59E12.1, fcd-2, fzy-1, gei-6, gld-3, glp-1, gon-4, gsox-1, hat-1, hcf-1, hcp-1, hcp-2, hcp-4, hcp-6, hel-1, him-1, him-17, hira-1, hrpf-2, hsr-9, icp-1, ifet-1,
imb-2, ints-7, isw-1, jhdm-1, kle-2, klp-19, knl-1, lag-1, lex-1, lin-35, lin-53, lin-54, lin-65, lsd-1, mbtr-1, mcd-1, mcm-10, mcm-2, mcm-3, mcm-4, mcm-6, mcm-7, meg-3, meg-4, mel-28,
mes-4, mig-5, mip-2, mlh-1, mre-11, mrg-1, nasp-2, ndc-80, nefr-1, nmy-2, nop-1, npp-10, npp-15, npp-21, npp-3, npp-5, npp-6, npp-8, orc-1, orc-3, orc-4, orc-5, pash-1, patr-1, pcmd-1,
pcn-1, phf-10, pig-1, plk-1, pola-1, pold-1, pole-1, pqn-59, pri-1, prp-8, rad-51, rae-1, rcor-1, rfc-3, rga-3, rha-1, rif-1.1, rnr-1, rpa-1, rpb-3, rsa-2, rtfo-1, sas-1, scc-1, scc-3,
sdc-1, set-21, sftb-1, sgo-1, sin-3, skp-1, smc-3, smc-4, smc-5, smc-6, smgl-2, sna-2, snpc-4, spd-2, spd-5, spt-16, srgp-1, sumv-1, sur-2, swsn-2.2, swsn-4, swsn-6, swsn-7, syf-3, T07F8.4,
T16G12.6, T19H12.2, T24D1.2, tba-1, tba-2, tbb-1, tim-1, top-2, trcs-2, ubq-1, ubr-5, ulp-2, unc-59, unc-71, ung-1, vrk-1, wapl-1, wdr-5.1, wee-1.3, xpo-1, Y119C1A.1, Y24F12A.1, Y77E11A.7, zen-4, zyg-12
